# isolated cryptophthalmia

Organism: Xenopus tropicalis
Source: Alliance of Genome Resources disease annotations
Evidence codes: IEA electronic annotation

A cryptophthalmia characterized by absence of the eyelids with skin covering the eye and often an underlying malformed eye.

Associated genes (1):
- frem2 (FRAS1 related extracellular matrix protein 2): implicated via orthology, IEA based on FREM2 (Hsa), Frem2 (Mmu)

Identifier: DOID:0111717
Synonyms: CRYPTOP; Cryptophthalmos with Microphthalmia and Peters Anomaly; isolated unilateral or bilateral cryptophthalmos; simple ankyloblepharon
Parent terms: is a cryptophthalmia
